# septum digestion after cytokinesis

Organism: Saccharomyces cerevisiae S288C
Source: Gene Ontology annotations
Aspect: biological process
Evidence codes: IBA biological aspect of ancestor; IDA direct assay; IEA electronic annotation; IGI genetic interaction; IMP mutant phenotype; NAS non-traceable author statement

The process of physically separating the septal cell wall material by enzymatic digestion, that occurs after daughter cells are separated by cytokinesis.

Genes annotated directly (28):
- DSE4 (endo-1,3(4)-beta-glucanase): involved in, IMP PMID:16328626; IEA
- CDC3 (septin CDC3): involved in, NAS PMID:12058072
- MYO1 (myosin 1): involved in, NAS PMID:15210731; IMP PMID:9732290
- CDC11 (septin CDC11): involved in, NAS PMID:12058072
- CTS1 (chitinase): involved in, IMP PMID:1918080
- DSE2 (Dse2p): involved in, IMP PMID:11309124
- CBK1 (serine/threonine protein kinase CBK1): involved in, IDA PMID:11747810; IMP PMID:11747810; IMP PMID:12196508; IEA
- BNI5 (Bni5p): involved in, NAS PMID:12058072
- GIN4 (protein kinase GIN4): involved in, NAS PMID:12058072
- BOI2 (Boi2p): involved in, IGI with BOI1 PMID:16615892; IGI with ASE1 PMID:16615892; IEA
- SDS23 (Sds23p): involved in, IGI with SDS24 PMID:16041152; IEA
- SHS1 (septin SHS1): involved in, NAS PMID:12058072
- CDC10 (septin CDC10): involved in, NAS PMID:12058072
- MLC2 (Mlc2p): involved in, NAS PMID:15210731
- NAP1 (histone chaperone NAP1): involved in, NAS PMID:12058072
- CHS1 (chitin synthase CHS1): involved in, IMP PMID:2523889
- EGT2 (Egt2p): involved in, IMP PMID:8668141
- MOB2 (Mob2p): involved in, IDA PMID:11747810; IMP PMID:11747810; IMP PMID:12196508; IEA
- SKM1 (putative serine/threonine protein kinase SKM1): involved in, IMP PMID:9044278
- PWP2 (snoRNA-binding rRNA-processing protein PWP2): involved in, IMP PMID:8804409
- SDS24 (Sds24p): involved in, IGI with SDS23 PMID:16041152; IEA
- CDC12 (septin CDC12): involved in, NAS PMID:12058072
- BOI1 (Boi1p): involved in, IGI with BOI2 PMID:16615892; IGI with ASE1 PMID:16615892; IEA
- HYM1 (Hym1p): involved in, IMP PMID:11259593
- ASE1 (Ase1p): involved in, IMP PMID:16615892
- MLC1 (Mlc1p): involved in, NAS PMID:15210731
- SOG2 (Sog2p): involved in, IMP PMID:12972564
- DSE1 (Dse1p): involved in, IMP PMID:11309124

Genes annotated directly: involved in, IBA (4):
NCA3, SIM1, SUN4, UTH1

Complexes and other annotated entities (3):
- CBK1-MOB2 kinase complex: involved in, IDA PMID:11747810
- Gin4 serine/threonine kinase complex: involved in, NAS PMID:12058072
- Myosin class II complex: involved in, NAS PMID:15210731

Further genes annotated to more specific terms (1):
ACF2

Identifier: GO:0000920
Synonyms: cell separation following cytokinesis
Parent terms: is a cellular process; part of cell division
Child terms with annotated genes: primary cell septum disassembly (2)
